Organism: Homo sapiens
Source: Harmonizome dataset Pathway Commons Protein-Protein Interactions
Set type: interacting protein
Association: protein-protein associations from low-throughput or high-throughput protein-protein interaction data
Measurement: association by data aggregation

Genes (62):
BCL10, BEND3, CHAMP1, CTPS1, CWC22, DCTN1, DDX1, DHX15, ECPAS, EWSR1, GATAD2B, GTF2F2, H2AC19, H2AC20, H2AX, H2BC21, HERC2, HNRNPUL2, INTS12, IRF2BPL, JMJD1C, KDM1A, KDM4A, KIF5B, KIFC1,
LAPTM5, LBR, MCM4, MTHFD1, NEDD8, PLAA, PLOD1, POC1A, POLR3D, PRPF6, PWP2, RABGEF1, RNF11, RNF169, RNF4, RPS27A, SIN3A, SLC3A2, SMARCA5, SSRP1, SUMO1, SUMO2, TAF15, TP53BP1, TRIP12,
TSR1, UBA2, UBB, UBC, UBE2D3, UBE2E1, UBE2G2, UBE2N, UBR5, ZBTB33, ZC3H11A, ZNHIT6

Gene set: RNF168
ring finger protein 168, E3 ubiquitin protein ligase. This gene encodes an E3 ubiquitin ligase protein that contains a RING finger, a motif present in a variety of functionally distinct proteins and known to be involved in protein-DNA and protein-protein interactions. The protein is involved in DNA double-strand break (DSB) repair. Mutations in this gene result in Riddle syndrome. [provided by RefSeq, Sep 2011] (NCBI Entrez Gene Database, 165918)
Link: http://www.ncbi.nlm.nih.gov/gene/165918
